Disease: birdshot chorioretinopathy
Species: Rattus norvegicus
Database: Alliance of Genome Resources disease annotations
Description: A posterior uveitis characterized by multiple small, hypopigmented, cream-colored choroidal lesions scattered symmetrically in the fundus primarily around the optic disc that presents in patients as blurred vision, floaters, photopsia, scotoma and nyctalopia.
Identifier: DOID:0111079
Synonyms: birdshot chorioretinitis; birdshot retinochoroiditis; birdshot retinochoroidopathy; BSCR; vitiliginous choroiditis
Parent terms: is a chorioretinitis; is a White Dot Syndromes
Evidence codes: IEA electronic annotation

Associated genes (12):
- RT1-CE16 (RT1 class I, locus CE16): implicated via orthology, IEA based on HLA-B (Hsa)
- Il2 (interleukin 2): marker via orthology, IEA based on IL2 (Hsa)
- RT1-S3 (RT1 class Ib, locus S3): implicated via orthology, IEA based on HLA-B (Hsa)
- RT1-A1 (RT1 class Ia, locus A1): implicated via orthology, IEA based on HLA-B (Hsa)
- RT1-A2 (RT1 class Ia, locus A2): implicated via orthology, IEA based on HLA-B (Hsa)
- RT1-M10-ps4 (RT1 class I, locus M10, pseudogene 4): implicated via orthology, IEA based on HLA-B (Hsa)
- RT1-M2 (RT1 class Ib, locus M2): implicated via orthology, IEA based on HLA-B (Hsa)
- H2-m10.6l (histocompatibility 2, M region locus 10.6 like): implicated via orthology, IEA based on HLA-B (Hsa)
- RT1-CE1 (RT1 class I, locus1): implicated via orthology, IEA based on HLA-B (Hsa)
- RT1-CE2 (RT1 class I, locus CE2): implicated via orthology, IEA based on HLA-B (Hsa)
- RT1-CE11 (RT1 class I, locus CE11): implicated via orthology, IEA based on HLA-B (Hsa)
- RT1-CE14 (RT1 class I, locus CE14): implicated via orthology, IEA based on HLA-B (Hsa)
